periventricular stratum of SC
Mus musculus, Enrichr library Allen Brain Atlas

Set type: genes expressed above or below the brain average in a brain structure
Resource: http://www.brain-map.org/

Up-regulated or higher (301):
Dgcr2, Hs6st2, Cxcl5, Ctps1, Hjurp, Wrn, Nap1l2, C19ORF40, Opalin, Pank2, Gxylt1, Stx16, Gtpbp8, Specc1, C19ORF66, Pip5kl1, Naglu, Lypd6b, Mageb5, Srl, Cer1, Marchf11, Sema3f, Slc17a6, Cep192,
Cul4b, Otof, C8ORF76, Klhl1, Chrna4, Cyth4, Pum1, Rxfp3, Ripor3, Kcna2, Crygc, Arid1b, Llgl1, Slc1a6, VN1R4, Ttn, Ttc3, Sack1d, Cr2, Nol7, C10ORF82, C12ORF73, Senp8, Fyttd1, Zic4,
Bnc2, Rtkn2, Mthfs, Rnase11, Rfx7, TAS2R4, Eif4ebp2, Lin28b, FAM127C, Cachd1, Tspan2, Il33, Naxe, Gkn2, Gbp5, Abcb4, Adra2b, Dmbx1, Pnpla6, Pigl, Khdrbs2, Pde8a, Ppp3r2, Cdc7, Glra3,
Cd83, Map4k2, Cbln2, Dand5, Slc9a6, Asl, Col16a1, Med12l, Hoxd9, Trim66, Vsig10l, Cygb, Nr2f2, Axin2, Efhc1, Slc12a5, Stx18, Disp2, Zscan5b, Rasgrf2, Slc10a4, Ppp2r3a, Mtus2, Sncg, Adh4,
Rnd2, Cpeb2, Crlf2, Kcnh8, Lrrtm2, Cysltr2, Nudt6, Scamp3, Tiparp, Sprr3, Ece2, Creb3l1, Tssk2, UGT2B28, Tubal3, Haghl, Epha8, Pcdhb16, Iapp, Disp1, Tlr3, Pitx2, Apoc4, Tmem163, Gpc5,
Wbp2nl, Cdca5, Edem3, Ephb1, Ltbp3, Wdr73, Traf4, Pla2g4c, Prss41, Otx2, Kat8, Srpk3, Krt81, Sass6, Cdh24, Hgf, Slc5a12, Ifna4, Oprm1, Lyrm4, Pelo, Lef1, Ppil4, Plac8l1, Leprotl1,
Tmem177, Il7r, Mpl, ZNF358, Nkrf, Ndc80, ZNF23, Zfp37, Ddr2, Zfp551, Doc2a, Mtrr, Ccdc97, Dpp4, Trim21, Col11a1, Pam, Pdcl2, Txndc12, Tmem170, Sema4d, C1ORF177, Slc6a11, Sema6a, Pcca,
Tac1, Plxna1, Inca1, Epha10, Neurod4, Ddo, Dnajb7, Rnase12, Fam89a, Spag5, Mastl, Sfrp4, Rps8, Ndufs1, Ptger2, Rcan2, Plcxd2, Esrp2, Lingo4, Gabrr1, Aldoc, Fbxo3, Icmt, Lypd4, Fn3k,
Galntl5, Lrrc61, Prdx4, Cubn, Lgi3, Pdk3, Tcfl5, Bend6, Pou4f1, Rnd1, Mill2, Tmem154, Il36g, Pcdh18, Npas1, Rwdd2a, Rgs17, Gtpbp4, Ibsp, Nat8l, Tmbim4, Uts2r, Slc25a41, Slc26a5, Cyp17a1,
Tfcp2l1, Ca14, Stxbp1, Batf, Pth, C4ORF46, Nbas, C11ORF86, Ocm, Dnajc27, Ubqln2, Nova1, Gpt2, Neto2, Ddx28, Ube2e1, Tmem39a, Plcb4, Spats1, Metrn, Or10q1, Polr2m, Plb1, Pkib, Taf15,
ZNF398, Pigh, Angpt4, Ednra, Ubfd1, Polr2d, Spink1, Tcerg1, Hsf4, Dop1a, Ppp1r27, Nrk, Vamp4, Pnkd, Dzip3, Alpi, Cldn7, Vwa5b2, Gpr87, Otos, Corin, Setx, Pawr, Aldh1l1, Ap1s2,
Tcf7l2, Mab21l1, Ccl28, Tlcd2, Arrb2, Col15a1, Itgal, Slc8a3, Epha2, Nek3, Endod1, Ly6g6d, Clgn, Calcrl, Pcdhga2, Unc5b, Cdkl1, Vamp1, ZNF558, Crebl2, Plscr5, Npnt, Vwc2, Cstf2, Nr2e1,
Ereg

Down-regulated or lower (300):
Nras, Tspan31, Rbp1, Gemin4, Otol1, Hsd11b2, Stc1, Kctd17, Wdpcp, Gckr, Cntd1, Pkp1, Cxcl10, Nucb2, Trib1, Tnnt2, Aimp2, Srsf11, Tmem114, Capn13, Ttll6, Thnsl2, Top3b, Rab22a, Tada2a,
Prrc1, Pafah2, Lvrn, Chchd6, Acsl4, Prss23, Vwa5b1, Bcr, Rfc5, Ttl, Ppfia2, Fbxl6, Nek5, Ubxn6, Fam171a2, Gabrd, Hbp1, Rbp4, Dppa4, Nxn, Coch, Mov10, Cisd3, Dmbt1, Esr2,
Cdc14b, Chlsn, Clec12a, Dcxr, Nab1, Sec16b, Mcee, C2ORF88, Slc30a4, Proc, Fndc3b, Fuz, Anxa7, Gcat, Rps6kl1, Ncstn, Nsmce1, Ajap1, Fbxo8, Rnpepl1, Rpl18a, Dnase2a, Mrps23, Elmo3, Grhl1,
Gpn2, Tomm6, Fhad1, Bpifb1, Slc25a31, Sp3, Slc6a19, Zfp474, Nr2c2ap, Mcrs1, Erlin2, Fgl1, Ucp2, Twf2, Nfu1, Rab3b, Vpreb3, Or51f2, Setdb2, Dhx40, Cd28, Zfp354a, Rnf121, Fbp2, Agfg2,
Sap18, Lad1, Smad3, Cuzd1, Tmem185b, Hsd3b7, Pts, Nubpl, Rpl7l1, Pgm2, Matn1, Pnpla1, UGT2B10, Adm, Tm6sf1, Rnf167, Baz1a, Galnt4, Slc68a1, Clca1, Adamts8, Hdac9, Gja8, Pcmtd1, Cmpk1,
Rc3h1, Rnps1, Exosc6, Vcl, Larp1, Efl1, Polr3e, Slc41a3, Psen2, Oma1, Fabp3, Tgfbr1, UGT1A3, Heatr6, Fahd1, Aldh1l2, Hadh, Gtf3c5, SERPINA1, C1qtnf7, Coq4, Retreg1, Acp2, Hsf2, Tmem237,
Ctxn2, ZNF623, Nmb, Atg10, ZNF362, Rcc1l, C14ORF180, Il16, Abhd2, Serpina10, Met, Pwp1, Scml4, Zbtb22, Yap1, Fgd2, Angpt2, Arf6, Egfl6, C8ORF37, Bcl7c, Pcgf6, Mylpf, Coq8b, Enox2,
Tmem168, Ybx1, Sdcbp2, Nuf2, Ndst1, Arpc2, Dera, Hsd17b6, Tnfrsf19, Acadm, Hivep3, Fam53a, Npy2r, Fgfbp3, Sdc4, Bcl2a1a, Sec31b, Cntf, Ikzf3, Rbbp8, Gsta3, Pax6, Fabp5, Accs, Pnrc2,
Tmem88, Fktn, Slc35f4, Tspan33, Ell2, Rin2, Alpk1, P2ry1, Abra, Adi1, Socs6, Egln2, Stk4, Ech1, Rundc1, Sel1l3, Lancl2, Vrk2, Lrrc58, Dcaf10, Ctsz, Guca1a, Sema3a, Nuak1, Kcnmb4,
Ntsr1, Proz, Adh7, Slc3a2, Actn4, Gabra2, Gmeb1, Eno4, B3galnt1, Tnfsf8, Myo5b, Hrh1, Zfp672, Tmem9b, Mrps12, Camk1g, Ugt2a3, Cdhr5, Tor1a, Rbm4b, Crtc2, Zbtb39, C19ORF25, Cinp, Rag1,
Cav2, Acvr1c, Kmo, Gdf9, Zfp148, Sult1c2, Zbbx, SI, Arf3, Lmo7, Cryba4, Maml3, Ufsp1, Scnn1a, Slit3, Ccn4, Spaca1, Cimap1c, Nipsnap3a, Mob1b, Carm1, Slc7a1, Gask1a, Trpc6, Gabra6,
Srpx, Plbd1, Fyb2, Nmu, Morn3, Ccnd2, Lclat1, Cd207, Acads, Lyzl1, CYP2C18, Ppm1d, Ddah2, Fabp6, Dnaja4, C1ORF35, Kmt5c, Armc7, Lrp10, Abhd5, Dpyd, Rpa3, Phf21b, Tmem171, Col5a2
